Organism: Homo sapiens
Source: Enrichr library Rare Diseases GeneRIF Gene Lists
Set type: genes associated with a disease
Resource: https://www.ncbi.nlm.nih.gov/gene/about-generif

Genes (47):
APOE, APP, BDNF, C9orf72, CAPN2, CDK5R1, CHI3L1, CRHR1, CRYAB, CSF1R, FKBP4, FUS, GBA1, GPHN, GRK2, GRN, HSPB2, IRS1, KIF13B, LOC643387, LRRK2, MAPT, MOBP, MTOR, NEFL,
NGF, NOS1, NSF, OGG1, PANK2, PICALM, PIN1, PITX3, PRKAB1, PSEN1, PSEN2, ROCK1, ROCK2, RPS6KB1, SLC1A2, SLC9A6, SNCA, SOS1, SPPL2C, TARDBP, VEGFA, WNT3

Set: Corticobasal degeneration
